# Chronic progressive external ophthalmoplegia

Organism: Homo sapiens
Source: Enrichr library Rare Diseases AutoRIF Gene Lists
Set type: genes associated with a disease
Resource: https://amp.pharm.mssm.edu/geneshot/

Genes (136):
PRAME, APCS, ECD, TNF, TERT, ABR, COIL, BOLL, NDUFV1, PTGS2, LMNA, BCL2L1, TWNK, LDB3, CASQ1, PALM, PPARGC1A, DMD, DMPK, LRRK2, LOX, RHO, POLK, SLC25A28, SRI,
CHAT, HOXA1, SIRT1, TFAM, TFF2, HTT, TLR2, GAN, NDUFS2, BLM, CNP, TAP2, PDCD5, HP, ATXN7, RMI1, PRKN, CBLIF, NOS3, HOXB1, ABO, PAM, REN, MYC, VIT,
TOP2A, PINK1, TOP3A, WRN, OPA3, GCK, POLE, FOXC2, HMOX1, PHOX2A, GAL, SUCLA2, TYMP, HAL, UBC, MT-ATP6, POLG2, MFN2, ACADVL, TRH, FBP1, SPAST, LARS1, KCNQ1, BAX,
MPV17, PTN, FAS, TK2, RMI2, ARC, MAG, DTNB, KY, TG, FOXL2, GCG, DGUOK, NDUFA1, MVP, APOE, RNASEH1, HBA1, SPG7, PGC, MT-ND5, MARCO, PAPPA, UCN, CD68,
MAL, CKMT2, FH, KIN, CA2, GJB1, AFG3L2, FGF21, ABAT, STAR, RPE, NUCLEOLIN, SLC19A3, ROBO3, OPA1, ERG, KIF21A, NRF1, GDAP1, MTM1, CASP3, TYR, SLC25A4, AGA, POMC,
MT-ATP8, RRM2B, COL4A1, MAOB, TUBB3, CYP7B1, NODAL, PTH, CIT, POLG, OLIG2
